Organism: Schizosaccharomyces pombe
Source: Gene Ontology annotations
Aspect: molecular function
Evidence codes: IBA biological aspect of ancestor; IEA electronic annotation

Genes annotated directly (1):
- ypf1: enables, IEA; IBA

GO term: aspartic endopeptidase activity, intramembrane cleaving
Catalysis of the hydrolysis of nonterminal peptide bonds in a polypeptide chain, occurring within a membrane.
Identifier: GO:0042500
Parent terms: is a aspartic-type endopeptidase activity
